Organism: Gallus gallus
Source: Gene Ontology annotations
Aspect: biological process
Evidence codes: IBA biological aspect of ancestor; IEA electronic annotation

Genes annotated directly (1):
- CHST15 (carbohydrate sulfotransferase 15): involved in, IBA; IEA

Further genes annotated to more specific terms (21):
- G6PC2 (glucose-6-phosphatase catalytic subunit 2)
- TPI1 (triosephosphate isomerase 1)
- FBP1 (fructose-bisphosphatase 1)
- ALDOC (aldolase, fructose-bisphosphate C)
- MDH2 (malate dehydrogenase 2)
- GAPDH (glyceraldehyde-3-phosphate dehydrogenase)
- RBP4 (retinol binding protein 4)
- PGK2 (phosphoglycerate kinase 2)
- ALDOB (aldolase, fructose-bisphosphate B)
- G6PC (glucose-6-phosphatase catalytic subunit)
- PCK1 (phosphoenolpyruvate carboxykinase 1)
- PPARGC1A (PPARG coactivator 1 alpha)
- PGAM1 (phosphoglycerate mutase 1)
- GOT1 (glutamic-oxaloacetic transaminase 1)
- GPI (glucose-6-phosphate isomerase)
- PCK2 (phosphoenolpyruvate carboxykinase 2, mitochondrial)
- SLC37A4 (solute carrier family 37 member 4)
- SORD (sorbitol dehydrogenase)
- G6PC3 (glucose-6-phosphatase catalytic subunit 3)
- MDH1 (malate dehydrogenase 1)
- FBP2 (fructose-bisphosphatase 2)

GO term: hexose biosynthetic process
The chemical reactions and pathways resulting in the formation of hexose, any monosaccharide with a chain of six carbon atoms in the molecule.
Identifier: GO:0019319
Synonyms: hexose anabolism; hexose biosynthesis; hexose formation; hexose synthesis
Parent terms: is a hexose metabolic process; is a monosaccharide biosynthetic process
Child terms with annotated genes: gluconeogenesis (20); fructose biosynthetic process (1)
